Organism: Homo sapiens
Source: ChEA3 tissue library, innate immunity
Content: genes co-expressed with the factor in samples of this tissue

Co-expressed genes (300):
MZT2B, FAAP20, CTD-2192J16.22, MRPL41, MSRB2, POLR2L, CLTB, STUB1, BAD, EVA1B, IFI27L2, DUSP23, SNF8, TUSC2, GADD45GIP1, ARL6IP4, CCDC124, AURKAIP1, TFPT, NDUFS6, HOMER3, HRAS, MCRIP1, TRAPPC1, AP2S1,
CISD3, MBD3, TPGS1, NDUFB11, BLOC1S1, MAP2K2, JOSD2, NENF, LAGE3, NUDT14, FAM50A, MICOS10, ENKD1, CYBA, PET100, SAT2, COPS9, TMUB1, PTDSS2, EDF1, NDUFA11, RNASEK-C17orf49, CDC34, CHMP6, RENBP,
LAMTOR4, TMEM79, CFAP410, FBXL15, B3GAT3, ZNF205, AC104534.3, CLEC11A, UQCC5, FO538757.1, NDUFB2, NICOL1, DPP7, MRPL28, RBM42, ARL2, ATP5ME, ZNF358, MRPL20, ZNF579, CLEC3B, LAMTOR2, SLC66A2, ATOX1, COX6B1,
PIN1, CTC-260F20.3, NUDT1, POLR2J, DAPK3, COX16, DDRGK1, ETFB, SEM1, WASH3P, RP11-435I10.4, CLTA, CTD-2510F5.6, ZFPM1, CHMP2A, BCL7C, LTC4S, PPP4C, MCRIP2, ANTKMT, RP11-710M11.1, TNFSF12-TNFSF13, FIS1, NME3, MRPL23,
DHRS4L2, SWI5, DGCR6L, NFKBIL1, UBXN11, BBLN, ELOB, PIGQ, CENPB, ARMCX7P, RP13-512J5.1, BRMS1, S100A4, WASH6P, COX4I1, AP003419.11, SURF1, CTU1, ANAPC11, SERF2, DPM3, RILP, VKORC1, CFD, H2AJ,
VAMP8, VPS4A, EMC10, GFER, UQCC2, NDUFA13, FKBP2, NDUFA2, FUOM, MZT2A, SLC2A8, SERPINB6, GUK1, PTOV1, C1QA, TMEM160, RGS10, UBL5, TECRP1, DNLZ, TMEM265, ROMO1, PQBP1, SCAND1, LMAN2,
BAX, GMFG, ARFGAP1, MRPL54, OGFOD3, MGMT, NDUFB7, SIRT6, PRADC1, FLYWCH2, RFXANK, RPL3P4, TOMM7, SLC5A2, MRPL53, C11orf68, ASPSCR1, ATP5F1E, COPZ2, SSNA1, RP11-81A22.5, MICOS13, LGALS1, PHPT1, ZGLP1,
FKBP8, COMMD4, RNASE1, PGAP3, RHBDD3, EIF4EBP3, NSUN5P2, RP11-134F2.8, CD2BP2, TMEM219, CEMP1, AC110615.1, TRMU, REX1BD, TSPAN4, RFNG, CIAO2B, COX6C, SF3B5, TRAPPC6A, NPC2, UQCR11, NDUFC2, RPS4Y1, EEF1D,
CUTA, CHCHD1, RAB32, SDHAF2, HSD17B14, IFT43, TMEM203, HDAC11, TIMM13, CST3, C1orf54, LYSMD4, RPS19, PRSS36, LY96, A1BG, UQCRQ, ANKDD1A, S100A6, CCDC152, SELENOO, TRAPPC2L, INAFM1, TCF25, EMP3,
TSSC4, PGLS, DRAP1, RPL17-C18orf32, ABHD17A, MXD4, CCDC61, ARHGAP4, RPL36AL, CHCHD10, ERGIC3, RPLP2, STX8, VEGFB, TMEM256, AAMDC, WASHC1, ZNF784, ATP5F1D, IGFLR1, UBA52, TSR3, RP9P, BUD31, COMMD7,
STAC3, HCFC1R1, RALY, SERTAD1, GNPTG, THAP3, SART1, CPTP, MMP24OS, COX14, XAB2, ZACN, METRNL, ZNF524, BRI3, RP11-315D16.2, EGLN2, COPRS, GPX1, CHST13, CHMP4A, AKAP8L, TMEM141, GPAA1, SHARPIN,
B3GALT6, COA8, RP11-178C3.1, SCX, MAD1L1, SLX9, BIN1, INO80B-WBP1, IER5L, FASTK, ALKBH7, COMTD1, RASA4B, UBE2J2, RP11-434D12.1, PMFBP1, NANOS3, MMACHC, NDUFB10, RCN3, RP4-583P15.15, SNX22, SARNP, ARF5, LKAAEAR1

Transcription factor: ZNF428 (zinc finger protein 428)
